Gene list: UACC893
Species: Homo sapiens
Database: Harmonizome dataset CCLE Cell Line Gene Mutation Profiles
Set type: cell line
Association: gene-cell line associations by mutation of gene in cell line
Measurement: gene mutation by hybrid capture sequencing

Genes (74):
ABL2, ADAM17, ADGRG4, AFDN, AKAP12, AKAP9, ALPK2, ARHGEF12, AURKC, BCR, BMP2K, BRD2, BTK, CARD10, CEP43, CHD5, CLTCL1, CNTN6, COL14A1, COQ8A, CXCL12, DKK1, EIF4E, EPHA6, ETV1,
FBN2, FLI1, GRIA3, GRIN2B, GUCY2C, ILK, JAG2, KAT6A, KMT2A, MAML3, MAP3K1, MAP3K14, MAPK14, MAPKBP1, MEF2A, MLLT6, MN1, NCAM1, NCOA3, NF1, NFIA, NIPBL, NPR1, NR1H2, NR2F1,
NUTM1, PAX3, PHF3, PI4KA, PIK3C2G, PIK3CA, PIK3CD, PLCG1, PLCG2, PRKCA, PRKDC, PRKG1, PTCH2, REM1, RIOK1, RIPK4, STK31, STK36, TNN, TP53, TRPS1, TTN, VEGFC, WNK1
